GO Biological Process Annotations 2015
Organism: Homo sapiens
Source: Harmonizome

THNSL2 (2-oxobutyrate biosynthetic process; The chemical reactions and pathways resulting in the formation of 2-oxobutyrate, the anion of the organic acid 2-oxobutyric acid, which contains a ketone group on carbon 2. (Gene Ontology, GO_0046360))
LRRK2, VPS35 (negative regulation of vacuolar transport; Any process that stops, prevents or reduces the frequency, rate or extent of vacuolar transport. (Gene Ontology, GO_1903336))
WRAP53 (telomere formation via telomerase; The addition of telomeric repeats to a non-telomeric double-stranded DNA end by telomerase. (Gene Ontology, GO_0032203))
INTS13, PLCB1, RNASE10, TEKT3 (regulation of fertilization; Any process that modulates the rate, frequency or extent of fertilization. Fertilization is the union of gametes of opposite sexes during the process of sexual reproduction to form a zygote. It involves the fusion of the gametic nuclei (karyogamy) and cytoplasm (plasmogamy). (Gene Ontology, GO_0080154))
FADD, FAS (motor neuron apoptotic process; Any apoptotic process in a motor neuron, an efferent neuron that passes from the central nervous system or a ganglion toward or to a muscle and conducts an impulse that causes movement. (Gene Ontology, GO_0097049))
CER1, GREM1, GREM2, WNT8B (determination of dorsal identity; Determination of the identity of part of an organism or organ where those parts are of the type that occur in the dorsal region. Identity is considered to be the aggregate of characteristics by which a structure is recognized. (Gene Ontology, GO_0048263))
AGTR2, FZD4, GHRL, INHBA (steroid hormone secretion; The regulated release of any steroid that acts as a hormone into the circulatory system. (Gene Ontology, GO_0035929))
IST1, LPAR3, RND2, SEMA4D, WNT3, WNT3A (positive regulation of collateral sprouting; Any process that activates or increases the frequency, rate or extent of collateral sprouting. (Gene Ontology, GO_0048672))
CYBA (smooth muscle hypertrophy; The enlargement or overgrowth of all or part of an organ due to an increase in size of its smooth muscle cells without cell division. Physiological hypertrophy is a normal process during development, and can also occur in mature structures on demand. In the uterus, smooth muscle cells undergo hypertrophy during pregnancy. (Gene Ontology, GO_0014895))
APCS, PTX3 (regulation of exo-alpha-sialidase activity; Any process that modulates the frequency, rate or extent of exo-alpha-sialidase activity. (Gene Ontology, GO_1903015))
AGMAT, AMD1, SRM (spermidine biosynthetic process; The chemical reactions and pathways resulting in the formation of spermidine, N-(3-aminopropyl)-1,4-diaminobutane. (Gene Ontology, GO_0008295))
HES1, HEY2, SOX4 (ascending aorta morphogenesis; The process in which the anatomical structures of the ascending aorta are generated and organized. The ascending aorta is the portion of the aorta in a two-pass circulatory system that lies between the heart and the arch of aorta. In a two-pass circulatory system blood passes twice through the heart to supply the body once. (Gene Ontology, GO_0035910))
CD86, ELANE, MPO, NCF1, PTX3 (response to yeast; Any process that results in a change in state or activity of a cell or an organism (in terms of movement, secretion, enzyme production, gene expression, etc.) as a result of a stimulus from a yeast species. (Gene Ontology, GO_0001878))
ARSB (intestinal epithelial cell migration; The orderly movement of an intestinal epithelial cell from one site to another, often during the development of a multicellular organism. (Gene Ontology, GO_0061582))
FGFR3, NPTX1, NRP1, NTRK1, SEMA3A (axonogenesis involved in innervation; The neurite development process that generates a long process of a neuron, as it invades a target tissue. (Gene Ontology, GO_0060385))
CAD, CPS1 (carbamoyl phosphate biosynthetic process; The chemical reactions and pathways resulting in the formation of carbamoyl phosphate, an intermediate in the urea cycle and other nitrogen compound metabolic pathways. (Gene Ontology, GO_0070409))
SOAT1 (cholesterol storage; The accumulation and maintenance in cells or tissues of cholesterol, cholest-5-en-3 beta-ol, the principal sterol of vertebrates and the precursor of many steroids, including bile acids and steroid hormones. (Gene Ontology, GO_0010878))
CYP2D6, CYP3A4, CYP3A5 (alkaloid catabolic process; The chemical reactions and pathways resulting in the breakdown of alkaloids, nitrogen containing natural products not otherwise classified as peptides, nonprotein amino acids, amines, cyanogenic glycosides, glucosinolates, cofactors, phytohormones or primary metabolites (such as purine or pyrimidine bases). (Gene Ontology, GO_0009822))
SLC2A4 (amylopectin biosynthetic process; The chemical reactions and pathways resulting in the formation of amylopectin, the (1->4) linked alpha glucose units with alpha-(1->6) linkages. (Gene Ontology, GO_0010021))
CEBPB, PROX1, RPS6KA1 (hepatocyte proliferation; The multiplication or reproduction of hepatocytes, resulting in the expansion of a cell population. Hepatocytes form the main structural component of the liver. They are specialized epithelial cells that are organized into interconnected plates called lobules. (Gene Ontology, GO_0072574))
PCSK5 (renin secretion into blood stream; The regulated release of renin into the blood stream by juxtoglomerular cells. (Gene Ontology, GO_0002001))
AIF1 (positive regulation of muscle hyperplasia; Any process that activates or increases the frequency, rate or extent of muscle hyperplasia. (Gene Ontology, GO_0014739))
FGF10, ROR2, TCF7, TCF7L2 (embryonic genitalia morphogenesis; The process, occurring in the embryo, by which the anatomical structures of the genitalia are generated and organized. (Gene Ontology, GO_0030538))
SLC22A5 (interspecies quorum sensing; The process in which a community of single-celled organisms of different species monitors population density by detecting the concentration of small diffusible signal molecules. (Gene Ontology, GO_0052097))
LRP4, NLGN1, NLGN2, NLGN3, NRXN1, NRXN2 (postsynaptic membrane assembly; The aggregation, arrangement and bonding together of a set of components to form a postsynaptic membrane, a specialized area of membrane facing the presynaptic membrane on the tip of the nerve ending and separated from it by a minute cleft (the synaptic cleft). (Gene Ontology, GO_0097104))
PDXK, PNPO (pyridoxal phosphate biosynthetic process; The chemical reactions and pathways resulting in the formation of pyridoxal phosphate, pyridoxal phosphorylated at the hydroxymethyl group of C-5, the active form of vitamin B6. (Gene Ontology, GO_0042823))
RHOA, RHOC (skeletal muscle satellite cell migration; The orderly movement of a skeletal muscle satellite cell from one site to another. Migration of these cells is a key step in the process of growth and repair of skeletal muscle cells. (Gene Ontology, GO_1902766))
MDM2 (cellular response to uv-c; Any process that results in a change in state or activity of a cell (in terms of movement, secretion, enzyme production, gene expression, etc.) as a result of a UV-C radiation stimulus. UV-C radiation (UV-C light) spans the wavelengths 100 to 290 nm. (Gene Ontology, GO_0071494))
DEUP1, CCDC78, CEP152, PLK4 (de novo centriole assembly; Centriole assembly in which a centriole arises de novo by a process involving an electron dense structure known as a deuterosome, rather than by duplication of an existing centriole. (Gene Ontology, GO_0098535))
PARK7 (positive regulation of pyrroline-5-carboxylate reductase activity; Any process that activates or increases the frequency, rate or extent of pyrroline-5-carboxylate reductase activity. (Gene Ontology, GO_1903168))
